Organism: Xenopus laevis
Source: Gene Ontology annotations
Aspect: biological process
Evidence codes: IEA electronic annotation; ISS sequence or structural similarity

Genes annotated directly (3):
- dnajc10.L (DnaJ heat shock protein family (Hsp40) member C10 L homeolog): acts upstream of or within, IEA
- dnajc10.S (DnaJ heat shock protein family (Hsp40) member C10 S homeolog): acts upstream of or within, IEA; ISS
- ero1a.L: acts upstream of or within, IEA

GO term: protein folding in endoplasmic reticulum
A protein folding process that takes place in the endoplasmic reticulum (ER). Secreted, plasma membrane and organelle proteins are folded in the ER, assisted by chaperones and foldases (protein disulphide isomerases), and additional factors required for optimal folding (ATP, Ca2+ and an oxidizing environment to allow disulfide bond formation).
Identifier: GO:0034975
Synonyms: oxidative protein folding; protein folding in ER
Parent terms: is a protein folding
